microRNA set: gamete generation (GO:0007276)
Species: Mus musculus
Database: miEAA, GO Annotations indirect mature

microRNAs (29):
mmu-miR-1941-3p, mmu-miR-30c-5p, mmu-miR-199a-3p, mmu-miR-124-3p, mmu-miR-181a-5p, mmu-miR-129-2-3p, mmu-miR-224-5p, mmu-miR-3473d, mmu-miR-20b-5p, mmu-miR-5125, mmu-miR-369-3p, mmu-miR-674-5p, mmu-miR-344e-3p, mmu-miR-324-3p, mmu-miR-758-3p, mmu-miR-410-3p, mmu-miR-590-3p, mmu-let-7b-5p, mmu-miR-871-5p, mmu-miR-3065-5p, mmu-miR-129-1-3p, mmu-miR-149-5p, mmu-miR-30a-5p, mmu-miR-219a-5p, mmu-miR-3110-5p,
mmu-miR-26a-5p, mmu-miR-374b-5p, mmu-miR-344d-3p, mmu-miR-125b-2-3p
